# PD231690

Organism: Homo sapiens
Source: Probes & Drugs

Targets (4):
- AMPC: biochemical pActivity 5.85
- HTT (huntingtin): biochemical pActivity 4.7
- LMNA (lamin A/C): biochemical pActivity 7.2
- MAPT (microtubule associated protein tau): biochemical pActivity 4.4
